# Schnitzler syndrome

Organism: Homo sapiens
Source: DISEASES (Jensen lab), knowledge channel; confidence from 1 to 5

A hypersensitivity reaction type IV disease that is characterized by chronic urticarial rash and monoclonal IgM gammopathy, has symptom rash, intermittent fever, arthralgia, and lymphadenopathy.

Genes annotated directly (2):
- SAA1 (serum amyloid A1): confidence 3, AmyCo
- SAA2 (serum amyloid A2): confidence 3, AmyCo

Identifier: DOID:4371
Parent terms: is a hypersensitivity reaction type IV disease; is a monoclonal gammopathy of uncertain significance
